MPHOSPH9 (Homo sapiens): relations recorded in MSigDB transcription factor motif sets

MPHOSPH9 has its expression controlled by TCF3.